IkappaB kinase activity
Gallus gallus, Gene Ontology annotations

Catalysis of the reaction: ATP + IkappaB protein = ADP + IkappaB phosphoprotein.

Identifier: GO:0008384
Parent terms: is a protein serine/threonine kinase activity
Aspect: molecular function
Evidence codes: IBA biological aspect of ancestor; IEA electronic annotation; ISS sequence or structural similarity

Genes annotated directly (4):
- A0A8V0YXK2: contributes to, IBA | enables, IEA
- CHUK (component of inhibitor of nuclear factor kappa B kinase complex): contributes to, IBA | enables, IEA; ISS
- CWF19L1 (CWF19-like 1, cell cycle control (S. pombe)): contributes to, IBA | enables, IEA
- IKBKE (inhibitor of nuclear factor kappa B kinase subunit epsilon): enables, IEA
